# DALBERGIONE

Organism: Homo sapiens
Source: Probes & Drugs

Targets (5):
- KDM4E (lysine demethylase 4E): biochemical pActivity 4.9
- ALOX15 (arachidonate 15-lipoxygenase): biochemical pActivity 4.8
- MAPT (microtubule associated protein tau): biochemical pActivity 4.78
- FBXO3 (F-box protein 3): biochemical pActivity 4.75
- CYP3A4 (cytochrome P450 family 3 subfamily A member 4): biochemical pActivity 4.5
